Organism: Homo sapiens
Source: KEA3, STRING library
Content: functional partners from STRING

Associated proteins (1290):
A1BG-AS1, AAK1, ABCD2, ACBD7, ACCS, ACCSL, ACHE, ACP5, ACSL3, ACSL4, ACSS1, ACSS2, ACSS3, ACTB, ACTBL2, ACTG1, ACTN1, ACTN2, ACTN3, ACTN4, ADCY1, ADCY2, ADCY3, ADCY4, ADCY5,
ADCY6, ADCY7, ADCY8, ADCY9, ADGB, ADGRB2, ADGRB3, ADGRG3, AGTPBP1, AIF1, AIF1L, AK1, AKAP1, AKAP14, AKAP3, AKAP4, AKAP5, AKT1, AKT2, AKT3, ALB, ALDH7A1, ANGPTL2, ANGPTL3, ANGPTL5,
ANK1, ANK2, ANK3, ANKRD28, ANKRD52, ANKS1B, AP3M2, AP5B1, API5, APLP2, APOD, APOE, APP, ARB2A, ARC, ARF1, ARF3, ARF4, ARF5, ARF6, ARHGEF4, ARHGEF7, ARL1, ARL10, ARL11,
ARL13B, ARL14, ARL15, ARL16, ARL17A, ARL17B, ARL3, ARL4A, ARL4C, ARL4D, ARL5A, ARL5B, ARL5C, ARL6, ARL8A, ARL8B, ARL9, ARPC1A, ARPP21, ARRDC1, ARRDC2, ARRDC3, ARRDC4, ARRDC5, ARSJ,
ASF1A, ASF1B, ATF1, ATF2, ATF3, ATF4, ATF6B, ATF7, ATF7IP, ATG4A, ATG4B, ATG5, ATG7, ATIC, ATM, ATP1A3, ATP2A1, ATP2A2, ATP2A3, ATP2B1, ATP2B2, ATP2B3, ATP2B4, ATP2C1, ATP2C2,
ATP5MF, ATP6V0E2, ATP6V1G2, ATP8A2, ATR, AURKA, AXIN1, BASP1, BCL2L1, BDNF, BECN1, BICC1, BIN1, BIN3, BMP2, BMP4, BNIP3, BRSK1, BRSK2, BSN, BTBD1, BTBD17, BTBD2, BTBD3, BTBD6,
BTK, C1orf21, CABIN1, CABP1, CABP2, CABP4, CABP5, CABP7, CACNA1A, CACNA1B, CACNA1C, CACNA1D, CACNA1E, CACNA1G, CACNA1I, CACNB1, CACNB2, CACNB4, CACNG1, CACNG2, CACNG4, CACNG8, CADPS, CADPS2, CALB1,
CALB2, CALM1, CALM2, CALM3, CALML3, CALML4, CALML5, CALML6, CALN1, CALR, CAMK1, CAMK1D, CAMK2A, CAMK2B, CAMK2D, CAMK2G, CAMK2N2, CAMKK1, CAMKK2, CANT1, CANX, CAPN1, CAPN10, CAPN11, CAPN12,
CAPN13, CAPN14, CAPN15, CAPN2, CAPN3, CAPN5, CAPN6, CAPN7, CAPN8, CAPN9, CARD11, CARF, CARM1, CASP3, CASP7, CASQ1, CAT, CAV1, CBLN1, CCDC3, CCDC40, CD22, CD28, CDC25A, CDC25B,
CDC25C, CDC42, CDC7, CDH10, CDH12, CDH6, CDH9, CDK1, CDK10, CDK14, CDK15, CDK16, CDK17, CDK18, CDK2, CDK3, CDK4, CDK5, CDK5R1, CDK6, CDK7, CDKL1, CDKL2, CDKL4, CDKL5,
CENPA, CENPH, CENPI, CENPK, CENPL, CEP162, CEP83, CETN1, CETN2, CETN3, CFL1, CFL2, CFTR, CHD5, CHEK1, CHL1, CHN2, CHP1, CHP2, CHRM1, CHRM4, CHRNA4, CHST2, CIB1, CIB2,
CIB3, CIB4, CKMT1A, CKMT1B, CLGN, CLHC1, CLSTN1, CLSTN2, CLTC, CLTCL1, CLXN, CNGA2, CNR1, CNTN5, CNTNAP2, CORO1C, COX6B1, CPEB1, CPLANE2, CPLX1, CREB1, CREB3, CREB3L1, CREB3L2, CREB3L3,
CREB3L4, CREB5, CREBBP, CREM, CRH, CRHR1, CRIP1, CRTC1, CS, CSDE1, CSNK1D, CSNK1G1, CSNK1G2, CSNK1G3, CSNK2A2, CSRP1, CST7, CST8, CTDNEP1, CTDP1, CTDSP1, CTDSP2, CTDSPL, CTDSPL2, CTLA4,
CTNNB1, CTSB, CYCS, CYP11A1, CYP11B1, CYP11B2, CYP2B6, DCX, DECR1, DEDD, DICER1, DIO2, DIRAS1, DIRAS2, DIRAS3, DLG1, DLG2, DLG3, DLG4, DLGAP1, DMC1, DMD, DNAJC27, DNM1, DNM3,
DOC2B, DPYSL2, DRC11, DRC8, DRC9, DRD1, DRD2, DRD3, DRD4, DRD5, DSTN, DTNBP1, DTX1, DUSP6, ECT2L, EEF1G, EEF2, EFCAB11, EFCAB13, EFCAB3, EFCAB6, EFCAB7, EFCAB8, EFCAB9, EFNA5,
EGF, EGFLAM, EGR1, EGR3, EHBP1, EHBP1L1, EIF2AK4, EIF4E, EIF4E1B, EMC8, ENKUR, EP300, EPG5, EPHA4, EPHA5, EPO, EPS15, EPS15L1, ERAS, ERC1, ERC2, ESR1, EXOC5, FAM180A, FBXL12,
FBXL16, FBXO16, FBXO24, FBXW10, FBXW10B, FBXW2, FBXW7, FBXW8, FBXW9, FIGLA, FIS1, FKBP5, FMR1, FOS, FOSB, FOXM1, FOXO1, FOXO3, FXR1, FXR2, FYN, GABARAPL1, GABBR1, GABPB1, GABRA1,
GABRA4, GABRA5, GABRA6, GABRB1, GABRB2, GABRB3, GABRD, GABRG2, GAD1, GAD2, GAK, GALNT6, GALR1, GAP43, GAPDH, GAPDHS, GART, GATA4, GEM, GFAP, GFER, GIT1, GIT2, GLI1, GLIS1,
GLO1, GLRA1, GLRA2, GLRA3, GLRB, GLS2, GMFB, GNA14, GNAZ, GNB5, GNPTAB, GPN2, GPR34, GRB2, GRIA1, GRIA2, GRIA3, GRIA4, GRID2, GRIK1, GRIK2, GRIK5, GRIN1, GRIN2A, GRIN2B,
GRIN2C, GRIN2D, GRIN3A, GRINA, GRIP1, GRM1, GRM2, GRM3, GRM4, GRM5, GRM6, GRM7, GSG1, GSG1L, GSK3A, GSK3B, GSR, GSTT2B, GUCA1A, GUCA1B, GUCA1C, GUK1, GYS1, GYS2, H1-7,
H2AZ1, H2AZ2, H3-3A, H3-3B, H3-4, H3-5, H3-7, H3C1, H3C10, H3C11, H3C12, H3C13, H3C14, H3C15, H3C2, H3C3, H3C4, H3C6, H3C7, H3C8, HDAC1, HDAC2, HDAC4, HDAC5, HDAC7,
HDAC9, HIF1A, HK1, HMCN2, HMGB1, HMGCR, HMOX1, HNRNPA1, HNRNPC, HNRNPDL, HNRNPH1, HNRNPL, HNRNPLL, HOMER1, HORMAD1, HORMAD2, HPCA, HPCAL1, HPCAL4, HPGD, HRAS, HS6ST3, HSF1, HSF2, HSF4,
HSF5, HSFX1, HSFX2, HSP90AA1, HSP90AB1, HSP90B1, HSPA5, HTR1A, HTR2A, HTR2C, HTT, ID2, IFNG, IFT140, IFT20, IFT52, IFT80, IGF1, IHH, IL10, IL17A, IL2, IL4, IL6, INPP4B,
INS, IPMK, IRAK4, ITGB3, ITPKA, ITPKB, ITPKC, ITPR1, ITPR2, ITPR3, IVL, JAKMIP1, JUN, KALRN, KCNA1, KCNA2, KCNA3, KCNAB1, KCNAB2, KCNAB3, KCNC1, KCND2, KCND3, KCNH2, KCNH3,
KCNH6, KCNH7, KCNIP1, KCNIP2, KCNIP3, KCNIP4, KCNJ9, KCNK4, KCNMA1, KCNMB1, KCNQ2, KCNU1, KCTD12, KHDRBS1, KIAA1755, KIF11, KIF5A, KIF5C, KLF12, KLF16, KLF5, KLF9, KLK6, KLK7, KRAS,
LAMA1, LAMP5, LGI2, LILRB2, LILRB5, LIMK1, LRGUK, LRRC7, MAF1, MAG, MAGI3, MAP1B, MAP2, MAP2K1, MAP2K2, MAP2K3, MAP2K5, MAP2K6, MAP2K7, MAP3K1, MAP3K2, MAP3K3, MAP3K8, MAPK1, MAPK10,
MAPK11, MAPK12, MAPK13, MAPK14, MAPK15, MAPK3, MAPK4, MAPK6, MAPK7, MAPK8, MAPK8IP2, MAPK9, MAPKAPK2, MAPT, MAT2B, MC4R, MCCD1, MCU, MECP2, MEF2A, MEF2B, MEF2C, MEF2D, MFN2, MGAM,
MINPP1, MOS, MPP2, MRAP, MRAS, MTHFR, MTOR, MUS81, MYC, MYH1, MYH15, MYH2, MYH4, MYH6, MYH8, MYL1, MYL10, MYL11, MYL12A, MYL12B, MYL2, MYL3, MYL4, MYL5, MYL6,
MYL6B, MYL7, MYL9, MYLK, MYO18A, MYO18B, MYO5A, MYO5B, MYO5C, MYO6, MYO9A, MYOD1, MZB1, NAPB, NCALD, NCAM1, NCAM2, NCOR2, NCS1, NDST1, NDUFA9, NDUFAF1, NDUFS2, NECTIN3, NEFH,
NEFL, NEFM, NEK2, NEK6, NEK7, NELL2, NEUROD1, NEUROD2, NEUROD6, NFAT5, NFATC1, NFATC2, NFATC3, NFATC4, NGEF, NGF, NGFR, NIM1K, NKRF, NLGN1, NLGN3, NNMT, NOS1, NOS3, NOTCH1,
NOVA1, NOVA2, NPAS4, NPS, NPTX1, NPTX2, NPY, NPY2R, NR2F1, NR2F6, NR3C2, NR4A1, NR4A2, NR5A1, NRAS, NRF1, NRGN, NRXN1, NRXN2, NRXN3, NSF, NT5C, NTF3, NTF4, NTNG1,
NTNG2, NTRK1, NTRK2, NTRK3, NUAK2, NUMB, NUMBL, NXPH2, OCM, OCM2, ODF1, OGA, OGT, OPA1, OPRL1, ORAI1, ORAI2, ORAI3, OSBP, OSBP2, OSBPL3, OSBPL6, OSBPL7, OTOL1, OXSR1,
PACSIN1, PAFAH1B2, PAK1, PAK2, PAK3, PAPOLA, PAPOLB, PAPOLG, PARK7, PARVB, PATJ, PAX6, PCDHB13, PCLO, PCSK2, PDE10A, PDE3A, PDE3B, PDE4A, PDE4B, PDE4C, PDE4D, PDE7B, PDIK1L, PDP1,
PDP2, PDPK1, PDYN, PGK2, PHB2, PHKA2, PHKG1, PHKG2, PI3, PICK1, PIK3C2A, PIK3C3, PIK3R6, PIM1, PIM2, PIM3, PINK1, PIP5K1A, PIP5K1B, PIP5K1C, PKD2, PKD2L1, PKMYT1, PLAAT2, PLAAT3,
PLCB1, PLCB2, PLCB3, PLCB4, PLCD1, PLCD3, PLCG1, PLCG2, PLCH2, PLCL1, PLD1, PLD2, PLEK, PLEKHA1, PLEKHH1, PLEKHO2, PLK2, PNMA8B, POTEF, PPARG, PPARGC1A, PPEF1, PPEF2, PPFIA2, PPFIA4,
PPIF, PPM1E, PPM1F, PPM1L, PPP1CA, PPP1CB, PPP1CC, PPP1R1B, PPP1R1C, PPP2CA, PPP2CB, PPP2R2B, PPP3CA, PPP3CB, PPP3CC, PPP3R1, PPP3R2, PPP4C, PPP5C, PPP5D1P, PPP6C, PPP6R2, PRDX1, PRDX2, PRDX3,
PRDX4, PREX1, PRICKLE1, PRKAA1, PRKAA2, PRKACA, PRKACB, PRKACG, PRKAG1, PRKAR2B, PRKCG, PRKG1, PRKN, PRKX, PRM2, PRR5L, PSEN1, PSMC3IP, PSMD3, PTBP1, PTBP2, PTEN, PTK2B, PTK7, PTPA,
PTPN11, PTPN5, PTPN6, PTPRD, PTPRR, PVALB, RAB11A, RAB11B, RAB12, RAB14, RAB25, RAB2A, RAB2B, RAB39A, RAB39B, RAB3A, RAB3B, RAB3C, RAB3D, RAB42, RAB4A, RAB4B, RABEP2, RABL2A, RABL2B,
RAC1, RAC2, RAC3, RAD1, RAD17, RAD50, RAD51C, RAD54B, RAD54L, RALA, RALB, RAP1A, RAP1B, RAP1GAP2, RAP2A, RAP2B, RAP2C, RAPGEF3, RAPGEF4, RAPGEF6, RASD1, RASD2, RASGRF1, RASGRF2, RASL10A,
RASL10B, RASL11A, RASL11B, RASL12, RBFOX1, RBFOX3, RBPJ, RCAN1, RCVRN, RELA, RELN, REM1, REM2, REN, RERG, RERGL, REST, RGS10, RGS14, RGS4, RGS7, RHBDL3, RHEB, RHEBL1, RHOA,
RHOB, RHOBTB1, RHOBTB2, RHOBTB3, RHOC, RHOD, RHOF, RHOG, RHOH, RHOJ, RHOQ, RHOT1, RHOT2, RHOU, RHOV, RIMS1, RIT1, RIT2, RND1, RND2, RND3, RNF17, RNF215, RNPEP, RORC,
RPS6KB1, RPS6KB2, RPS6KC1, RPTOR, RRAD, RRAS, RRAS2, RSU1, RXFP3, RYR1, RYR2, RYR3, S1PR5, SAFB, SBK1, SCGN, SCIMP, SCN1A, SCN2A, SCN3A, SCN8A, SDC3, SEC31A, SEC31B, SEMA3A,
SEMA3B, SEMA4A, SEMA6A, SEMA6D, SEPTIN11, SEPTIN6, SESN2, SETD3, SFN, SGK1, SGK2, SGK3, SHANK1, SHC1, SHH, SHPRH, SIGMAR1, SIRPB2, SIRT1, SIRT2, SIRT3, SIRT4, SIRT5, SIRT6, SIRT7,
SLA2, SLC12A5, SLC17A6, SLC17A7, SLC1A2, SLC1A3, SLC1A6, SLC25A31, SLC25A4, SLC25A46, SLC25A5, SLC25A6, SLC2A10, SLC2A12, SLC2A13, SLC2A4, SLC2A6, SLC2A8, SLC30A3, SLC32A1, SLC6A1, SLC8A1, SLC8A2, SLCO1C1, SLIT1,
SLIT3, SMARCA1, SMARCA2, SMARCA4, SMARCA5, SMOX, SNAP25, SNAP91, SNCA, SNCB, SND1, SOD1, SOD2, SORCS3, SOS1, SOX5, SOX6, SPAG5, SPATA21, SPEM1, SPO11, SPOP, SPOPL, SPRR1B, SRC,
SRF, SRPK1, SRPK2, SRPK3, SSBP2, SST, STARD6, STAT1, STAT3, STAT5A, STAT5B, STIM1, STIM2, STK11, STK24, STK25, STK26, STK32A, STK32B, STK32C, STK4, STMN1, STMN4, STRA8, STX10,
STX1A, STX1B, STX6, STX8, SYK, SYN1, SYN2, SYN3, SYNPO, SYNRG, SYP, SYT1, SYT11, SYT2, SYT3, SYT4, TAC1, TAFA4, TBC1D15, TBC1D17, TDRD1, TDRD15, TDRD5, TDRD6, TDRD7,
TEN1-CDK3, TESC, TEX14, TFAM, TFEB, TGFB1, TGM1, TH, THRA, THRB, TIAM1, TIMM50, TLE1, TLR4, TM4SF1, TMCC2, TMEM217, TMEM232, TNF, TNFRSF17, TNFSF11, TNFSF13B, TNNC1, TNNC2, TNNT2,
TNNT3, TNP1, TNP2, TP53, TPM1, TPM2, TPM3, TPM4, TRAF1, TRAF6, TRAF7, TREM2, TRIM16L, TRIM2, TRIM23, TRIP13, TRIQK, TRNAU1AP, TRPA1, TRPC1, TRPC3, TRPC4, TRPC5, TRPC6, TRPV1,
TRPV5, TSC2, TSNARE1, TSSK1B, TSSK2, TSSK3, TSSK4, TSSK6, TTBK1, TTN, TXNDC9, TXNIP, TYROBP, U2AF2, UBE3A, UBLCP1, UBR5, ULK3, UNC13A, UNC13B, UNC13C, UNC79, USP32, USP6NL, UTRN,
VAMP1, VAMP2, VAMP3, VAMP5, VAMP8, VCL, VEGFD, VLDLR, VPS41, VSNL1, WDFY2, WDR36, WDR86, WDTC1, WEE2, WNT1, WNT2, WNT3, WNT3A, WNT5A, WNT5B, WNT7A, WNT9A, WNT9B, XXYLT1,
YBX2, YWHAB, YWHAE, YWHAG, YWHAH, YWHAQ, YWHAZ, ZBTB1, ZC3H11D, ZCCHC4, ZFP1, ZFP2, ZMYM2, ZNF217, ZNF71

Kinase: CAMK4 (calcium/calmodulin dependent protein kinase IV)
